GO term: termination of mitochondrial transcription
Species: Macaca mulatta
Database: Gene Ontology annotations
Description: A transcription termination process that completes the production of a primary mitochondrial transcript.
Identifier: GO:0006393
Synonyms: mitochondrial transcription termination; RNA transcription termination from mitochondrial promoter
Parent terms: is a mitochondrial RNA metabolic process; is a DNA-templated transcription termination; part of mitochondrial transcription
Aspect: biological process
Evidence codes: IBA biological aspect of ancestor; IEA electronic annotation

Genes annotated directly (2):
- MTERF2 (mitochondrial transcription termination factor 2): involved in, IBA
- MTERF1 (mitochondrial transcription termination factor 1): involved in, IBA; IEA
